Compounds and their targets, DrugCentral
Organism: Bos taurus
Each line gives the genes, then the name.

Heart phosphodiesterase (PDE3B|PDE1A|PDE1B; pIC50 4.04; enzyme) -> theophylline
Uncharacterized protein (PDE3B; pKi 4.11; enzyme) -> theophylline
Dopamine beta-hydroxylase (DBH; pKi 4.35; enzyme) -> thiamazole
Lactoperoxidase (LPO; pIC50 5.08; enzyme) -> thiamazole
Progesterone receptor (PGR; pKi 7.542; transcription factor) -> tibolone
Alpha-1A adrenergic receptor (ADRA1A; pEC50 6.58; gpcr) -> tizanidine
Beta-2 adrenergic receptor (ADRB2; pKd 7.36; gpcr) -> toliprolol
Amine oxidase [flavin-containing] A (MAOA; pKi 6.42; enzyme) -> toloxatone
Amine oxidase [flavin-containing] B (MAOB; pKi 4.82; enzyme) -> toloxatone
Aldose reductase (AKR1B1; pIC50 7.48; enzyme) -> tolrestat
Carbonic anhydrase 4 (CA4; pKi 7.27; enzyme) -> topiramate
Xanthine dehydrogenase/oxidase (XDH; pIC50 8.32; enzyme) -> topiroxostat
Cationic trypsin (P00760; pKi 4.88; enzyme) -> tranylcypromine
Progesterone receptor (PGR; pKi 7.638; transcription factor) -> triamcinolone acetonide
Calmodulin (CALM; pKd 5.47; cytosolic other) -> trifluoperazine
Beta-2 adrenergic receptor (ADRB2; pKd 6.89; gpcr) -> tulobuterol
Cytosol aminopeptidase (LAP3; pKi 6.3; enzyme) -> ubenimex
Carbonic anhydrase 4 (CA4; pKi 6.47; enzyme) -> valdecoxib
Aldose reductase (AKR1B1; pIC50 4.24; enzyme) -> valproic acid
Phosphodiesterase 1 (PDE1A|PDE1B; pIC50 6.74; enzyme) -> vardenafil
Vasopressin V2 receptor (AVPR2; pKd 8.82; gpcr) -> vasopressin
Dipeptidyl peptidase 9 (DPP9; pIC50 6.17; unclassified) -> vildagliptin
Amine oxidase [flavin-containing] B (MAOB; pKi 4.11; enzyme) -> vinblastine
Tubulin (TUBB2B; pIC50 5.74; structural) -> vincristine
Phosphodiesterase 1 (PDE1A|PDE1B; pIC50 4.72; enzyme) -> vinpocetine
Beta-lactoglobulin (LGB; pKd 7.44; unclassified) -> vitamin A palmitate
Cholesterol side-chain cleavage enzyme, mitochondrial (CYP11A1; pKd 5.32; enzyme) -> voriconazole
Cytochrome P450 11A1 (CYP11A1; pKd 5.32; enzyme) -> voriconazole
Cationic trypsin (P00760; pIC50 7.95; enzyme) -> ximelagatran
Alpha-1A adrenergic receptor (ADRA1A; pKi 8.44; gpcr) -> yohimbine
Alpha-2A adrenergic receptor (ADRA2A; pKi 7.31; gpcr) -> yohimbine
Cyclooxygenase (PTGS1|PTGS2; pIC50 4.82; enzyme) -> zomepirac
Carbonic anhydrase 3 (CA3; pKi 5.07; enzyme) -> zonisamide
